Organism: Schizosaccharomyces pombe
Source: PomBase single-locus phenotype annotations

Genes whose perturbation gives this phenotype (3):
- arp2 (ARP2/3 actin-organizing complex actin-related protein subunit Arp2): arp2-E316K (amino_acid_mutation, Not assayed or wild type, cell growth assay) PMID:26345368
- end4 (clathrin adaptor End4): end4delta (deletion, cell growth assay) PMID:26345368
- myo1 (myosin I myo1): myo1delta (deletion, cell growth assay) PMID:26345368; myo1-S361A (amino_acid_mutation, Not assayed or wild type, cell growth assay) PMID:26345368

Phenotype: increased vegetative cell population growth during phosphate starvation
A cell growth phenotype in which vegetative cell population growth is increased relative to normal under conditions of phosphate starvation.
Identifier: FYPO:0004967
Synonyms: increased vegetative cell population growth during phosphate depletion; increased vegetative cell population growth during phosphate deprivation; increased vegetative cell population growth during phosphate limitation; increased vegetative cell population growth in response to phosphate starvation
Parent terms: is a increased vegetative cell population growth during nutrient starvation
